Organism: Homo sapiens
Source: ChEA3 tissue library, brain
Content: genes co-expressed with the factor in samples of this tissue

Co-expressed genes (300):
S100A11, HSPG2, CTB-60B18.22, LAMB1, COL5A1, P4HB, FSTL1, MYOF, MMP2, COL18A1, CGB7, CAPN2, FN1, BAMBI, SERPINH1, LOXL2, TPM1, AHNAK, PIEZO1, MYH9, FBN1, DSP, KRT18, TPM4, FLNB,
RRBP1, PTK7, LAMC1, NID2, SPARC, CALR, PERP, KIRREL1, KRT8, LAMA5, ANXA1, YAP1, COL12A1, LRATD2, ITGA5, ARSI, CALU, FKBP10, ERRFI1, COL5A2, SPINT1, EHD2, HDLBP, NIBAN2, PRR15,
MMP14, TLN1, CDH3, MXRA5, GABRP, ACTN1, CDH1, SNAI2, MEST, VCL, CREB3L1, ANXA3, GANAB, TBX3, ANO9, COL6A2, HAND1, CLDN6, SEC61A1, IGF2, KDELR2, CPZ, CTB-60B18.23, GATA3, PXDN,
WNT6, BNC1, PDIA3, COL1A2, PDLIM7, IQGAP1, PLOD1, CGB8, TRAM2, VTCN1, ITGB6, GRHL2, RHOXF1P1, TGFB1, ITGB1, FLNC, GATA6, MYO1C, COL6A3, SHC1, TEAD3, RHOC, PCOLCE, FBN2, GPX8,
DAG1, TAGLN2, SEC24D, MYL9, KANK4, PDGFRB, CAVIN1, COL4A5, MARVELD1, LYPD6B, FLNA, RBMS1, PARVA, CNN2, DSG2, WDR1, ACTN4, MXRA8, SP6, TCIRG1, SURF4, VGLL1, MPZL1, CLDN23, CLIC4,
CKAP4, KRT19, CHPF2, IGFBP3, HAPLN1, PLP2, ADAMTSL4, FXYD5, PEAR1, SLC4A2, MSN, F11R, SVIL, GALNT10, FBLN1, ARHGEF5, COL3A1, PPIB, CCN4, GDF6, ECE1, LAPTM4A, CAV1, CD109, S100A10,
TXNDC5, CLDN7, LAMB2, LASP1, JUP, MYL7, COPZ2, GRN, PKP3, CNOT12, PERM1, WLS, IGFBP6, IGF2R, FOXL1, WNT5A, TGFBR2, ITGB3, MME, COL7A1, GALNT2, GLB1, LMNB2, LOXL1, PDE3A,
CYP1B1, COL4A2, TNFRSF12A, ADAMTS12, HSP90B1, PSMA2P1, EFEMP2, RCN1, TRAM1, KCNN4, TIMP1, MMP23A, RHOXF1P3, ITPR3, EPAS1, PDIA4, EPS8L2, POGLUT3, SLCO2A1, LOX, ELF4, P4HA2, TINAGL1, RBBP8NL, IL1R1,
JPH2, CD151, PXN, NT5E, COL1A1, SLC7A5, ELK3, COL6A1, BCAM, TMED9, PRSS8, ESRP1, TMEM200A, BMP1, NID1, PALLD, CD248, GJD3, SLC2A3, CYBA, FZD6, ITGA3, LGALS1, PAPSS2, TGFBI,
CTAGE8, PRKCSH, B4GALT1, LHFPL2, CAVIN3, PALM2AKAP2, PKP2, NT5DC2, EPCAM, CD164, FAM114A1, MYL12A, DAB2, MLPH, NTF4, LRP10, SH2D4A, SLC12A4, ADAMTSL1, CCND1, EIF4G1, ENPEP, COLEC12, SERPINE1, CAP1,
ZBED2, PHLDB2, SSC5D, FURIN, HEXB, BDKRB2, P3H1, TAGLN, PLAU, KDELR3, ADAMTS2, TNFRSF1A, RRAS, ZNF185, FBN3, CAST, SCARF2, TPM2, NBEAL2, CAPG, VASN, TBX18, S100A3, CD276, SLC1A5,
ST14, ADGRA2, ITGA2, SND1, MYADM, PFN1, TMOD3, TGM2, UCN2, ERLIN2, ARHGEF34P, CCDC80, COL4A6, DSC2, NDST1, MAN2B1, RTL3, ABCC1, PTGER2, IGFBP4, PLOD2, EMP1, DDR2, RBPMS, SDC2

Transcription factor: CREB3L2 (cAMP responsive element binding protein 3 like 2)
